# ZNF215 (zinc finger protein 215)

Organism: Homo sapiens
Source: ChEA3 tissue library, cervix
Content: genes co-expressed with the factor in samples of this tissue

Co-expressed genes (300):
KATNBL1, APOA2, RUBCNL, TPM3P4, FAM197Y7, THAP5P1, C1orf141, CMTM2, CXCR2, RESF1, IPO7P1, OSM, DEFA3, KCNMB3, ARHGAP19-SLIT1, TEKT2, TSPAN32, IL1R2, RP11-925D8.3, SERPINB10, TMEM154, DDX10P1, CTBS, DYDC2, EPHB1,
INTS6P1, ST20, PRR27, SIRPB1, MEFV, NAMPTP1, MNDA, SRGN, SLC22A11, CNGA1, PROK2, SPATA31C1, VN1R1, AGBL4, RPS18P6, CCR3, CGRRF1, RPL21P44, AC105342.1, GCA, CTB-167G5.6, DNAJC28, CSF3R, RP11-32P22.1, CD46P1,
MINAR2, KCNA1, YWHAQP7, ATP5MC1P3, RP11-323C15.1, ANP32D, TTC39DP, RPL34P3, ZNF733P, RP11-420K14.2, RP13-313G19.2, ELOCP22, GCSHP4, NANOGP7, NDUFB4P3, BEND7P1, AC005189.6, RP11-419L20.2, NANOGP8, RPS6P21, EIF3LP1, USP12PX, RP11-489M13.1, RP11-157D18.2, RP11-297L17.6,
TPM3P8, TRAT1, RP11-440K22.1, TMSB4XP2, LRRC18, TRMT112P3, RPL23AP19, LMO2, OR52K3P, RP11-680H20.1, GPR18, CTD-2062A1.2, TDO2, SIGLEC12, SELL, CYCSP40, KARS1P3, DNAI7, CXCR1, RPL23AP75, HNRNPA3P2, HMGB1P3, LYL1, ARG1, BIN2,
RP11-807C20.2, EVI2B, CCDC28A, LARP1BP2, LRRC34, IL18RAP, EXOC6, FLI1, SAT1, KLKP1, FCRL4, VNN3P, SUSD3, AOC4P, GPR82, PRSS30P, FDPSP8, RGS2, ZNF396, ACP7, VNN2, TCERG1L, FCGR3B, FMO9P, RP11-208P4.1,
TXLNGY, ALOX5AP, RP11-313E4.1, CKLF, RP4-765C7.2, TP53AIP1, H3-3B, CLEC4M, CEP19, OR10V3P, SLC19A4P, GRK7, CASS4, ZSCAN16, RPSAP36, MROH7-TTC4, MMP25, IL23R, FAM197Y3, PPBP, NAMPT, IRAG2, TMEM176A, STARD3NL, TMEM167B,
RNF13, CXCR2P1, UBXN2B, SIRPD, CTC-338M12.13, RP11-83A24.1, NPY6RP, KLRB1, FPR1, CIRSR, MMP12, DNAH3, FPR2, AC096775.2, RPA4, RP11-358L22.2, TRPM1, MTND5P24, RP11-299H22.3, CCDC158, MTND5P32, LITAF, FERRY3, P2RX1, HSCB,
DEFA1, G0S2, CLEC12B, VWC2, OR1AB1P, DACH2, BATF, CCDC17, QPCT, CD14, TMEM169, HAAO, FOLR3, PHACTR1, ZNF138, IPCEF1, RP11-687F6.4, RPS3AP26, AC110926.4, BTBD19, FYB1, RPL3P12, CNPY1, GPR65, CREB5,
RPL6P2, MLANA, FASLG, PLAUR, HACD4, MIOX, RPL3P8, WBP4, CLEC4A, ANXA2P2, RP11-120B7.1, FBXL5, LILRA5, NRBF2, PINLYP, IFNGR1, TXK, C1QTNF2, RNF149, ISLR2, RP11-568J23.1, KLHL2, TLE4, LURAP1, DNAAF11,
CSF2RB, GZF1, SYTL3, KRT8P25, LRRC37A11P, AC092569.2, CWC25, CLEC2B, LCTL, LIN7A, EPHX4, RP11-231P20.2, ACER1, RP11-570L14.1, ETFBKMT, CLEC7A, CCN6, THEMIS2, TTLL2, RP11-771F20.1, GRM7, CTC-458A3.1, MIA, PTGS2, GNG10,
RP11-119H12.1, MANSC1, CPPED1, OR13I1P, CCNH, PPP1R17, LILRA6, C6orf163, ZRSR2, USP15, RP11-445P17.5, PKD1L2, TMEM71, ASIC4, UBE2B, PTPRC, FBXO6, NCF4, RNASET2, AMZ2P1, LIN28A, AL592183.1, STK4, SULT1C4, KRT26,
TAGAP, HMGB1P8, PDLIM1P4, RPL6P8, AC005300.5, APBB1IP, PSMD10P2, TNFSF8, PRR29, TBCCD1, GMFG, RPL9P18, PILRA, FAM193A, P2RY13, RP11-1348G14.1, SLC12A1, ANKDD1A, ZNF626, DNAJB14, TMEM70, ZNF225, UBE2W, USP9YP3, RP11-209M4.1
